# distributive segregation

Organism: Drosophila melanogaster
Source: Gene Ontology annotations
Aspect: biological process
Evidence codes: IGI genetic interaction; IMP mutant phenotype

The cell cycle process in which genetic material, in the form of chromosomes, is organized and then physically separated and apportioned to two or more sets during a normally chiasmate meiosis under the condition that chiasma have not occurred between a particular pair of homologs. Distributive segregation is a backup mechanism to ensure the segregation of homologs that have failed to cross over - either as a consequence of mutation or not, as, for example, the 4th chromosome of Drosophila melanogaster (which never exchanges, presumably due to its small size) - but nevertheless segregate normally.

Genes annotated directly (6):
- Axs (Abnormal X segregation): involved in, IMP PMID:2503421; IGI with Mps1 PMID:8349113; IGI with ncd PMID:8349113; IMP PMID:8349113
- mei-38 (meiotic 38): involved in, IGI with mei-218 PMID:18757915; IMP PMID:18757915
- Mps1 (Monopolar spindle 1): involved in, IGI with Axs PMID:8349113; IMP PMID:8349113
- mtrm (matrimony): involved in, IMP PMID:14573476
- ncd (non-claret disjunctional): involved in, IGI with Axs PMID:8349113; IMP PMID:8349113
- nod (no distributive disjunction): involved in, IMP PMID:1740471; IMP PMID:4633612

Identifier: GO:0032837
Parent terms: is a meiotic chromosome segregation
